Organism: Nakaseomyces glabratus CBS 138
Source: Gene Ontology annotations
Aspect: cellular component
Evidence codes: IEA electronic annotation

Genes annotated directly (3):
- CAGL0B04609g: part of, IEA
- CAGL0M03201g: part of, IEA
- HTZ1 (histone H2AZ): part of, IEA

GO term: Swr1 complex
A multisubunit protein complex that is involved in chromatin remodeling. It is required for the incorporation of the histone variant H2AZ into chromatin. In S. cerevisiae, the complex contains Swr1p, a Swi2/Snf2-related ATPase, and 12 additional subunits.
Identifier: GO:0000812
Synonyms: SWR-C
Parent terms: is a histone deacetylase complex; is a INO80-type complex; part of nuclear chromosome
